Organism: Homo sapiens
Source: Human Phenotype Ontology gene annotations

Genes with this phenotype in their diseases (3):
- RYR2 (ryanodine receptor 2): Cardiac Arrhythmias (OMIM:115000)
- KCNJ5 (potassium inwardly rectifying channel subfamily J member 5): Andersen-Tawil syndrome (ORPHA:37553, occasional)
- KCNJ2 (potassium inwardly rectifying channel subfamily J member 2): Andersen-Tawil syndrome (ORPHA:37553, occasional)

Phenotype: Polymorphic and polytopic ventricular extrasystoles
Identifier: HP:0006696
Parent terms: is a Premature ventricular contraction
